Organism: Homo sapiens
Source: Harmonizome dataset GO Biological Process Annotations 2023
Set type: biological process
Association: gene-biological process associations from curated gene annotations
Measurement: association by literature curation

Genes (9):
A1CF, APOBEC1, DPPA3, HNRNPAB, OTUD4, STPG4, TOX, USP7, USP9X

Set: regulation of DNA demethylation
Any process that modulates the frequency, rate or extent of DNA demethylation. (Gene Ontology, GO_1901535)
Link: http://amigo.geneontology.org/amigo/term/GO_1901535
